Gene set: GOBP_NEGATIVE_REGULATION_OF_GENE_EXPRESSION
Species: Mus musculus
Database: MSigDB 2026.2.Mm, GO biological process
Description: negative regulation of gene expression
Exact source: GO:0010629

Members (1605):
Trim30a, Pik3ca, Gata4, Slc7a5, Cd36, Fkbp6, Robo1, Tiparp, Nlrp6, Map2k5, Chmp1a, Igf2bp2, Prrc2b, Tia1, Taf15, Nanos2, Chrna7, Kat5, Mir133b, Csdc2, F2rl1, Phf2, Mir217, Adarb2, Igf2bp1,
H2al1j, Zc3h7a, Mir879, Hmox1, Insr, Adar, Tlr8, Mir193b, Oprd1, Gtpbp1, Mir26b, Rheb, Gpat2, Sdr16c5, Nlrx1, Irf2, Mirlet7a-2, Nos2, Uty, Upk3b, Mir551b, Rcor1, Notch2, Foxp3, Ncbp3,
Rxra, Bst2, Acod1, Mir382, Anxa1, Rock2, Irgm1, Ddx6, Mir125a, Mapkapk2, Mir291b, Mir16-2, Mif, Mir344g, Limd1, Usp7, Cnot7, Hmgb2, Exosc5, Trp53cor1, Mir335, Mir599, Creb1, Ufd1, Tent5a,
Mapk8, Gigyf2, Alkbh3, Pibf1, Mir344, Tbrg4, Smad5, Eif2ak4, Pla2g10, Nmi, Anapc2, Mir294, Nr1h4, Pycard, Mir344b, Paip2b, Tpr, Dcaf12, Mir463, Prr5l, Nmnat2, Srsf9, Mir200a, Yap1, Ceacam1,
Enc1, Mir7-1, Sirt2, Mir543, Mir152, Dnajc3, Scx, Mirlet7f-1, Stat3, Ndfip1, Tgfb1, Usp4, Selenos, Prg4, L3mbtl1, Lsm1, Hhex, Rac1, Axin1, Appl2, Elavl1, Tnrc6b, Gata3, N6amt1, Mir193a,
Mir130a, Dcps, Klhl22, Mir652, Mir433, Myd88, Pou3f2, Mir496a, Supv3l1, Exosc3, Nanos3, Fastkd1, Eprs1, 4933404K08Rik, Bmi1, Rbm42, Trim27, Cx3cl1, Ifrd2, Laptm5, Cd2ap, Mir155, Helz2, Apoa2, Rbm3,
Larp4b, Mir187, Pus7, Atp2b1, Cryba1, Mir151, Upf1, Mir434, Dot1l, Atp2b4, Parn, Mir150, Cnpy2, Tnf, Ndrg2, Cd200r1, Pnrc1, Snd1, Eif3e, Mir503, Mir344d-1, Stc2, CK137956, Mir185, Skic2,
Sfrp1, Suv39h2, Aif1, H2ac22, Mirlet7c-2, Mir344d-3, Ager, Mir103-2, Snip1, Oas1h, Boll, Angpt1, H2ac12, Gpr174, Pabpn1l, Mir423, Macroh2a1, Mir15a, Pglyrp3, Mir1b, Mir654, Mir290a, N4bp1, Ssb, Samd7,
Erp29, Magohb, Akirin2, Laptm4b, Ghsr, Jak3, Tnfaip3, Ythdf1, Tmf1, Foxp1, Gdnf, Arrb2, Tmbim6, Csde1, Endou, Mir200c, Map3k20, Bmp2, Flot2, Vim, Mirlet7d, Nploc4, H2ab2, Serpinb1c, Lamtor1,
Fam76b, Shh, Lmna, Mir486, Ppp1r15a, Lmnb2, Tdrd1, Ezh2, Mir540, Dicer1, H2ac13, Mirlet7b, Anxa7, Arrb1, Traf5, Tob1, Tent5d, Id3, Mir448, Mbd2, Gstp3, Npm1, Ncl, Il6, Muc16,
Apoa1, Mir18b, Elf4, Mir451b, Ddx5, Gas6, Exosc1, Mir221, Abcc2, Smad7, Abcd2, Dcp1a, Elane, Mtor, Pou5f1, Tgfb2, Tsc2, Ccr7, Mir466l, Mir449c, Zfp708, Pum1, Gapdh, Nprl2, Cpne1,
Ccl7, Cptp, Mir291a, Myt1, Usp17le, Lrrc32, Gapdhrt, Pcif1, Heyl, Lgals9, Cactin, Klf4, Pdgfb, Mir196b, Mir99a, Hells, Nlrp12, Pnldc1, Ldlr, Srp9, Brf1, Mir767, Lsm14b, Mir208a, Nmb,
Pmp22, Spout1, Mycn, Dazl, Ssc5d, Znfx1, N4bp2, Hsf1, Rbm4, Mkks, Sh3gl2, H2az2, Xaf1, Hdac7, H1f9, Syt11, Crebzf, Mir30e, Mir487b, Cbx8, Smad3, Bicc1, Rbm33, Sfrp2, Mir684-2,
Zbtb7b, Ehmt2, Btbd18, Tent4a, Cd24a, Mir143, Ctif, Cd84, Hfe, Mir186, Ins1, Mir323, Mir99b, Pym1, Cirbp, Mir877, Cldn19, Cpeb2, Hspa1b, Prdm4, Mex3d, Piwil4, Gas1, Apoe, Bank1,
Inpp5e, Noct, Cnot2, Prkdc, Ctps1, Mir203, Exosc9, Eif4a3l2, Pik3cd, Mir92-1, Mir142b, Mir351, Zfpm1, Mir381, Met, Kantr, Cfap161, Mir7116, Il13, Gbp4, Ube2e1, E2f1, Lincmd1, Anxa4, Acvr1b,
Mir9-2, Tnrc18, Mir23a, Mrpl13, Smg1, Creb3l1, Trp53inp1, Mir450-1, Mir133a-1, Sirt1, C1qtnf3, Mir30a, Crhr2, Pabpc1, Mir192, Trim71, Exosc4, Mir592, Crebbp, Mir25, Sesn2, Ptprs, Lrif1, Rc3h2, Gpatch3,
Xrn1, Mef2c, Fyn, Trp53, Ppp3ca, Setmar, Tdrd12, Hnrnpm, Mir133a-1hg, Akt2, Mir204, Gm52993, Tnfrsf1a, Zfp598, Mir20b, Mir675, Mtf2, Mlh1, Mir471, Epha2, Ilf3, Kmt2a, Sirt7, Fgfr4, Dhx36,
Edc4, Mcrip1, Mir770, Mir24-2, Pus10, Nup155, Hdac2, Mael, Mir34a, H2ac24, Ptbp1, Rbms3, Pcbp4, Dip2a, Secisbp2, Srgn, Thbs1, Tra2b, Mir344i, Btn2a2, Yy1, Apln, Oas3, U2af2, Vpreb3,
Bend3, Eif4a3l1, Magoh, Homer3, Serpinb3d, Vip, Mir702, Ace, Agt, Lin28b, Rad21, Htatip2, Hdac5, Mir135a-1, Cnot10, Mir19b-2, Glg1, Nbdy, Pcid2, Mir484, Mir873a, Ocln, Mir17hg, Ang4, Mir214,
Hat1, Mir133a-2, Twist2, Chac1, Zmpste24, Ffar4, Exd1, Cdh1, Nog, Zc3h12d, Slc37a4, Grb7, Rnf125, Ticam2, H2ac7, Smcr8, Myef2, Sftpd, Cidea, Nynrin, Csk, Hdac8, Gja1, Jarid2, Exosc6,
Mta1, Fbll1, Pabpc4, Tle5, Cd28, Zar1, Casc3, Klf2, Cd34, Cnot4, Cpeb4, Mir322, Mir495, Serpinb3c, Pum2, Havcr2, Fbln1, Inppl1, Akt1s1, Prg2, Slc11a1, Eri2, Bcl3, Wdr24, Mir411,
Mir129-2, Mir148b, Dhx9, Adcy7, Vps35, Piwil1, Mir761, Morc3, Ltf, Mirlet7g, Extl3, Il1b, Rb1, Adipor2, Ptger4, Mir10a, Gata5, Mir875, Lsm5, Edn1, Hdac6, Sh2d1b1, Mir181a-1, Spag11a, Mir350,
Mir218-1, Dxo, Nlrp3, Zhx2, Fgfr1, Mir146b, Mir219a-2, Mir19b-1, Hnrnpab, Gapdhrt2, Gpr18, Mir378a, Gtpbp2, Otud7b, Dapk1, Hmgb1, Prkra, Mir500, Mir136, Mir30c-2, Kmt2b, Ehmt1, Tesk1, Tut7, Rbm20,
Ndfip2, Traf3ip2, Eif6, Hnrnpd, Mir429, Dnmt1, Serpinb1b, Shfl, Cbx3, Scrib, Rara, Mir377, Hinfp, Samd4, Bap1, Mir300, Eif2s1, Parp16, Kpna7, Tgif1, Ppp1r11, Gstp2, Mir219a-1, Rel, Epm2a,
Nlrc3, Socs5, Fgf15, Mtdh, H2aj, Kmt5a, Smarcad1, Ccr1, Dnmt3b, Mir497b, Furin, Ncbp1, Mir665, Tfap2c, Mir98, Morc1, Zcchc7, H2ac6, Mir384, Gm12505, Mir184, Epx, Mir199b, Sars1, Serpinf1,
Traip, Slc2a10, Ctsz, Ago3, Igf1, Siglech, Prkca, Il27ra, Mir370, Dcp1b, Mir374b, Srsf7, Ddx56, Focad, Mapk9, Tlr4, Plxnb2, Lsm7, Spi1, Lgmn, Mir450-2, Sgms1os1, Chd4, Ccnb1, Cd200,
Kdm4a, Banf1, Ikbkb, Tcl1, Zfy2, Mdrl, Mir196a-2, Ptpn6, Il1rl1, Upf3b, H2ac23, Kdm2a, Mir539, Exosc2, Picalm, Homer2, Mir20a, Smyd5, Mir181a-2, Gm29371, Fastk, Cdk1, Dis3l2, Serpine2, Nbas,
Ywhag, C1qbp, Mir331, Vsir, Mir409, Mir216a, Zfp148, Cul3, Zc3h10, Hras, Eif4e2, Bcl11a, Aco1, Fgfr3, Mir138-2, Chid1, Ctla2a, Cd96, Mir30c-1, Mir19a, Padi4, Btk, Samtor, Mir33, Acvrl1,
Hdac3, Il36rn, Ccn2, Cnot6l, Git1, Tigit, Zfp503, Arg2, Mir145a, Pan3, Olfm1, Resf1, Axin2, Apex1, Nptn, Tgfb3, Mir692-1, Gata6, Nod2, Bmp4, Rbm24, Mir223, Zbtb20, Phf8, Mir764,
Srsf1, Hnrnpa2b1, Larp1, H2ac10, Msx1, Mir711, Fastkd2, Khsrp, Mir100, Mir101b, Mir194-1, Tdrkh, Mir425, Nkx3-1, Zc3h12a, Nanos1, Mir141, Cryaa, Pnpt1, Flt1, Myc, Mir327, Mis18a, Mir302b, Tyms,
Mir449b, Slirp, G2e3, Mettl3, Jak2, Aff2, Tusc2, Mir802, Nmbr, Prrc2a, Mir668, Wnt11, Rbm15b, Ago1, Mirlet7c-1, Ptpn22, Scmh1, Mapkbp1, Pdcd10, Upf2, Axl, Celf4, Zc3h7b, Mir501, Pick1,
Mir292, Cldn5, Firre, Baz2b, Nrde2, Mir342, Mir9-3, Ppm1d, Zc3h12c, Gm14827, Sirt6, Mir200b, Cbx1, Il10, Tut1, Fn1, Ireb2, Morc2b, Mir182, Atrx, Eif4ebp3, Inhbb, Sfswap, Zfp445, Rlim,
Kat2b, H2az1, Ttc5, Mir296, Eif4enif1, Rraga, Mir34b, Wdr35, Tsn, Brca1, Patl1, Tnfsf4, Mir653, Oas1a, H2al1o, Gsk3b, Serpinf2, Arb2a, Fus, Cd46, Cpeb1, Bak1, Nudt16, Il12b, Crh,
Srrt, Fastkd5, Unk, H2al1b, Mir122, Mir134, Il13ra2, Baz2a, Pcgf5, Ncor1, Mir125b-2, Tlr2, Mir582, Ythdc1, Ddx3x, Atg9a, Ubtf, Dll4, Rbm15, Oas1d, Fbxw7, Foxj1, Abcd1, Ptrh2, C5ar2,
Mir452, Tasor2, Hdac4, Eri3, Mir684-1, Mir194-2, Mir375, Siglecg, Thrap3, Map3k7, Gper1, Mir367, Zfp36l1, Dis3l, Mir208b, Ago2, Eri1, Prnp, Ppp2cb, Trim28, Rbm47, Mir18, Rest, Pdcd1lg2, Mir1224,
Slit2, Tent5b, Zar1l, Akap8, Dcp2, Eed, Eloc, Musk, Bahd1, Ghrl, Mir676, Mir191, Pan2, Sap18, Lbr, Rnf128, Sirpa, Pcx, Parp9, Flt3, Mir7b, Cpb2, Zfp36, Ptpn11, Rbm10,
Rif1, Ikbke, Oas1f, Mir876, Cuedc2, Dhx34, Asz1, Mir412, Inpp5d, Pglyrp2, Tent4b, Ilrun, Setdb1, Shmt1, Mir744, Zc3h12b, Mir29b-2, Mir30d, Xcl1, Mir511, Phf1, Ythdf2, Kdm5a, Hspa4, Mir672,
Mir338, Clec4a1, Tnfrsf4, Pelo, H2ab3, Mir344-2, Cnot9, Zfp683, Mir491, Mir181a-1hg, Bc1, Mir295, Acp5, Hm629797, Smg7, Iqgap3, Xpo5, Acin1, Nudt16l2, Wt1, Ogt, Bpi, Dnd1, Mir1912, Rnf152,
Pkp1, Mir320, Smchd1, Prkar1a, Fmr1, Paip2, Mir3107, Mir3960, Mir324, Pphln1, Mir21a, Eif4g1, Hdac1, Eif4a3, Tnrc6a, Dnmt3l, Gata2, Parp1, Dnmt3a, Mir215, Mir346, Eif2ak2, Tut4, Alkbh5, Qki,
Pabpn1, Klf15, Mir135a-2, Tmem98, Cpeb3, Lin28a, Mir138-1, Gm35368, H1f2, Mir21c, Ddrgk1, Mirlet7e, Mir344e, Bcl6, Tcf4, Prmt5, Igf2bp3, Vegfb, Prdm1, Nrxn1, Fcgr2b, Mir124a-2, Ajuba, Keap1, Pld6,
Akt1, Mir196a-1, Mphosph8, Bmpr1a, Mir301, Fermt1, Trem2, Rsl1, Rps13, Parp3, Gm13648, Mir29b-1, Msr1, Mir23b, Cacng7, Hbs1l, Tsku, Mir106a, Ptger2, Ing2, Uhrf1, Cnot8, Pcgf3, H2al2a, Serpinb3a,
Id2, Eif2ak3, Mbd1, Cnot6, Trib2, Cd59a, Hey2, Mir504, Max, Mdm2, Mir29a, Mark1, Plag1, Ppara, Pglyrp1, Mir16-1, Rsf1, Ovol2, Ncor2, Suz12, Lef1, Smad2, Atf6b, F2, Mir883a,
Hdac9, Slc35c2, Kmt2d, Piwil2, Dyrk1a, Ddx3y, Ripk1, Myadm, Mir708, Dhfr, Mir490, Clp1, Il33, Mir137, Mir505, Cdyl, Mir24-1, Exosc7, Mir212, Mir135b, Errfi1, Ddx4, Apobec1, Rc3h1, Dhx58,
Mirlet7a-1, Smg8, Spink7, Mir34c, Mir451a, Mir544, Paip1, Ang2, Rock1, Dap, Tgfbr3, Gpnmb, Mir470, Mettl16, Ins2, Prkaa2, L1td1, Tdrd9, Trim37, Tent2, Habp4, Mir149, Syncrip, Sfmbt2, Lilrb4a,
Erbin, Mir224, Ffar1, Clec4a2, Atxn3, Mir21b, Cilp, Srsf6, Irgm2, Bcdin3d, Hnrnpl, Gm20732, Id1, Gstp1, Calr, Mir30b, Mir124a-1, Patl2, Purb, Mir494, 8030442B05Rik, Bbs4, Mir9-1, Pgr, Adnp,
Mir26a-1, Zfp281, Psen1, Mtpap, Irak3, Ythdf3, Otud5, Phb1, Smarca2, Cited2, Dgkq, Ptbp3, Mettl4, Tial1, Dapk3, Mir181b-2, Pkp3, Mir1249, Ptger3, Serpine1, Foxl2, Eif4ebp2, Celf2, Prkn, Rgs2,
Mir344c, Mir26a-2, Zc3h14, Cmklr1, Mir541, Ros1, Carhsp1, Elob, Ncbp2, Cryz, Mir101a, Nme1, H2ac15, Itgb8, Hand2, Lrp1, Rabgef1, Rnasel, Smg5, Tyrobp, Mir361, Ephb2, Rbx1, Peli3, Rrp8,
Lrrk2, Gpr155, Helz, Ybx2, Ucn, Hnrnpk, Tert, Eng, Pde6c, Mir344d-2, Esr1, Lilra5, Lncppara, Traf2, Ube2e2, Macroh2a2, Zfp57, Nckap1l, Emilin1, Sox11, Suv39h1, Vhl, Smarca5, Adam10, Lsm2,
Rpl13a, Mir190b, Pias3, Mycs, Btg2, Mov10l1, Mir450b, Mir32, Mir92-2, Kat8, Serbp1, Mir218-2, Pdcd4, Spen, Uhrf2, Aurka, Siglec1, Sin3a, Ybx1, Dapl1, Drosha, Mbd3l1, Ubr2, H2ac21, Aplnr,
Mir195a, Rnaseh2b, Malsu1, Nfkbil1, Ifng, Mir9b-1, Fbxo24, Wnt4, Tdrd6, Il20rb, Crkl, Il4, Rnps1, Stox1, Depdc5, Pglyrp4, Map2k1, Gzmb, Pink1, Pnrc2, Mir103-1, Bbs2, 6720427I07Rik, Casp3, Hes1,
Setdb2, Epha4, Pla2g3, Mir302a, Mir615, Mir146, Gzmc, Angel1, Lmnb1, H2ac4, Apod, Hnrnpu, Slc24a3, Mir883b, Mrto4, Tnfrsf21, Clec4a3, Ezr, Ptprc, Srsf10, Tex19.2, Nfkb1, Lag3, Trim6, Lsm6,
Mir106b, Fxr2, Mir216b, Nutf2, Mir369, Ccr1l1, Wtip, Ang5, Lgr4, Baz1a, Tnfrsf9, Mir330, Mir190a, Rragc, Tirap, Mir345, H2ac25, Exosc10, Mir181c, Mir674, Ndn, Macir, Atg5, Mir671, Rida,
Phf19, Atg12, Zfp410, Hspa1a, Nicol1, Mir872, Gimap5, Mir154, Mir107, Mefv, Tsnax, Mir181b-1, Hif1a, Smg6, Rbm38, Spin1, Smg9, Aqp4, Edc3, Nav3, Serpinb3b, Prdm14, Spocd1, Chek1, Gimap3,
Rbm8a, Cd276, Cx3cr1, Wnt8b, Nfkbia, Khnyn, Mir188, Snx12, Adipoq, Tdrd3, Mirlet7i, Pde12, Mir1306, H2ac20, Pomc, Mir17, Zswim8, Slit3, H2al1k, Rbmxl1, Celf1, Ezh1, Mir144, Tspo, Mir760,
Gbp7, Rgcc, Rnh1, Mir302d, A1cf, Ucn2, Mir328, Rela, Ido1, Elavl4, Fastkd3, Zfp273, Ctnnb1, Calcr, Mir10b, Cul4a, 2010103J01Rik, Cryab, H2ap, Mir29c, Tardbp, Oas1c, Hotair, Ddit3, Prkch,
Pawr, Mir7-2, Oas1e, Zfp512, Ccdc3, Mc1r, Mbd3, Mir199a-2, Cd274, Mir132, Mvk, Mir142, Cnot3, Relb, Zfp36l2, Cdk2, Mir127, Dgcr8, Cldn3, Mir147, Fxr1, Mir302c, Mir124a-3, Akr1c6, Eif4e,
Rptor, Lbp, Lrpprc, Atoh8, Igtp, Tdrd7, Mir105, Tlr6, Dll1, Il1r2, Xrn2, H2ac8, Mir1251, Sox9, Cd3e, Acp4, Rnf139, Il12a, Lrp3, Slfn14, Igfbp5, Tex19.1, Ctcf, Wdhd1, Mir488,
Mir383, Nudt12, Mir673, Mir148a, Traf3ip1, Ang6, Mapt, Ubr5, Hey1, Twsg1, H1f0, H2ax, Arid5a, Rbl1, Upf3a, Mir298, Plekhn1, Skic8, Gba1, Pura, Gigyf1, Kdr, Prmt1, D1Pas1, Zfp92,
Arg1, Cdkn1a, Mecp2, Sry, Mir499, Tent5c, Epc1, Lhx2, Mir344f, Fto, Mir363, Ctr9, Zc3hav1, Tbx21, Mir96, Mir574, Pou4f1, Pparg, Angel2, Rgn, Parp14, Mir374c, Rack1, Mir129-1, Rbm46,
Atf7ip, Morc2a, Rps3, Ube2e3, Ang, Mir1a-2, Swt1, L3mbtl2, Hnf1a, Pias4, Mir326, H2ac11, Exosc8, Nr0b2, Mir542, Gltpd2, 5430402P08Rik, Sigirr, Ptbp2, Mir489, Nr1h2, Mir1a-1, Smarca4, Serpinb1a, Prg3,
Map2k2, Mir7578, Tarbp2, Mir449a, Mir206, Mir125b-1, Cdan1, Caprin1, Ccl3, Samd4b, Mir31, Zpbp2, Mir1247, Mov10, Mir497, Vsig4, Ago4, Daxx, Ifi207, Rlf, Ifnb1, Tex15, Mir210, Cyfip1, Cd22,
Dysf, Tasor, Lsm14a, Kcnq1ot1, Il23r, Scgb1a1, Trub1, Ppm1b, Skic3, Cbx5, Mir410, Prkaa1, Plau, Tbk1, Mir199a-1, Pml, Ttbk1, Otud6b, Hnrnpa0, Mir205, Mir455, Lsm4, Cd83, Plat, Park7,
Cnot1, Ggnbp2, Mir183, Tdrd5, Vegfa, Srsf3, Cenpv, Src, Mertk, Eif4ebp1, Nts, App, Mir28a, Mir299a, Senp1, Mir93, Meioc, Srsf4, Mir337, Hmga2, Tnrc6c, Zfp512b, Mul1, Mir207, Henmt1,
Mir874, Pth, Zfp36l3, Spty2d1, Gtsf1, Notch1, H2ab1, Clec4a4, Mettl14, Trip12, H2al1a, Hgf, Apobec3, Atm, Smarca1, Elobl, Tnp1, Twist1, Slamf1, Brip1, Wwp2, Rbl2, Parp10, Mirlet7f-2, Mir339,
Mir340, Mir431, Il23a, Dis3, Mir140
